Organism: Mus musculus
Source: Enrichr library MGI Mammalian Phenotype Level 4 2024
Set type: genes associated with a phenotype
Resource: http://www.informatics.jax.org/

Genes (103):
- Col6a1 (collagen, type VI, alpha 1)
- Gmppa (GDP-mannose pyrophosphorylase A)
- Trim32 (tripartite motif-containing 32)
- Sgca (sarcoglycan, alpha (dystrophin-associated glycoprotein))
- Lpl (lipoprotein lipase)
- Trio (triple functional domain (PTPRF interacting))
- Hadhb (hydroxyacyl-CoA dehydrogenase trifunctional multienzyme complex subunit beta)
- Chrne (cholinergic receptor, nicotinic, epsilon polypeptide)
- Hspb8 (heat shock protein family B (small) member 8)
- Synm (synemin, intermediate filament protein)
- Actn3 (actinin alpha 3)
- Fbxl3 (F-box and leucine-rich repeat protein 3)
- P3h1 (prolyl 3-hydroxylase 1)
- Adcyap1 (adenylate cyclase activating polypeptide 1)
- Chat (choline O-acetyltransferase)
- Zfp106 (zinc finger protein 106)
- Col25a1 (collagen, type XXV, alpha 1)
- Col12a1 (collagen, type XII, alpha 1)
- Bag3 (BCL2-associated athanogene 3)
- Itgb1 (integrin beta 1 (fibronectin receptor beta))
- Klhl40 (kelch-like 40)
- Fat3 (FAT atypical cadherin 3)
- Mstn (myostatin)
- Ifrd1 (interferon-related developmental regulator 1)
- Adam19 (ADAM metallopeptidase domain 19)
- Ttn (titin)
- Ano5 (anoctamin 5)
- Myc (Myc proto-oncogene, bHLH transcription factor)
- Adam12 (ADAM metallopeptidase domain 12)
- Itga7 (integrin alpha 7)
- Six1 (sine oculis-related homeobox 1)
- Mymx (myomixer, myoblast fusion factor)
- Lrig3 (leucine-rich repeats and immunoglobulin-like domains 3)
- Lbx1 (ladybird homeobox 1)
- Ilf3 (interleukin enhancer binding factor 3)
- Cfap57 (cilia and flagella associated protein 57)
- Gbe1 (1,4-alpha-glucan branching enzyme 1)
- Trim72 (tripartite motif-containing 72)
- Coq8a (coenzyme Q8A)
- TAAR8
- Dlx2 (distal-less homeobox 2)
- Gab1 (growth factor receptor bound protein 2-associated protein 1)
- Nfatc3 (nuclear factor of activated T cells, cytoplasmic, calcineurin dependent 3)
- Tcaf2 (TRPM8 channel-associated factor 2)
- Tln2 (talin 2)
- Clcn1 (chloride channel, voltage-sensitive 1)
- Meox2 (mesenchyme homeobox 2)
- Myf5 (myogenic factor 5)
- Cisd2 (CDGSH iron sulfur domain 2)
- C1qtnf9 (C1q and tumor necrosis factor related protein 9)
- Ankrd2 (ankyrin repeat domain 2)
- Cav1 (caveolin 1, caveolae protein)
- VNN3P
- Flnc (filamin C, gamma)
- Lrrc8a (leucine rich repeat containing 8A VRAC subunit A)
- Myoz2 (myozenin 2)
- Qars1 (glutaminyl-tRNA synthetase 1)
- Samd4 (sterile alpha motif domain containing 4)
- Jam3 (junction adhesion molecule 3)
- Prrc2b (proline-rich coiled-coil 2B)
- Stac3 (SH3 and cysteine rich domain 3)
- Myoz1 (myozenin 1)
- Ski (ski proto-oncogene)
- Canx (calnexin)
- Myh4 (myosin, heavy polypeptide 4, skeletal muscle)
- Cfl2 (cofilin 2, muscle)
- Tcf15 (transcription factor 15)
- Xdh (xanthine dehydrogenase)
- Neurl2 (neuralized E3 ubiquitin protein ligase 2)
- CCL13
- Vamp4 (vesicle-associated membrane protein 4)
- Sod2 (superoxide dismutase 2, mitochondrial)
- Acads (acyl-Coenzyme A dehydrogenase, short chain)
- Barx2 (BarH-like homeobox 2)
- Flt3 (FMS-like tyrosine kinase 3)
- Sgcd (sarcoglycan, delta (dystrophin-associated glycoprotein))
- Dmd (dystrophin, muscular dystrophy)
- Lmod3 (leiomodin 3 (fetal))
- Atp1a1 (ATPase, Na+/K+ transporting, alpha 1 polypeptide)
- Eya1 (EYA transcriptional coactivator and phosphatase 1)
- Myh1 (myosin, heavy polypeptide 1, skeletal muscle, adult)
- Mir92b (microRNA 92b)
- Sgcb (sarcoglycan, beta (dystrophin-associated glycoprotein))
- Syt7 (synaptotagmin VII)
- Pax3 (paired box 3)
- Srpk3 (serine/arginine-rich protein specific kinase 3)
- Lama2 (laminin, alpha 2)
- Cdkn1c (cyclin dependent kinase inhibitor 1C)
- Col13a1 (collagen, type XIII, alpha 1)
- Ryr1 (ryanodine receptor 1, skeletal muscle)
- Vcp (valosin containing protein)
- Large1 (LARGE xylosyl- and glucuronyltransferase 1)
- Sult1a1 (sulfotransferase family 1A, phenol-preferring, member 1)
- Ldb3 (LIM domain binding 3)
- Des (desmin)
- Syngr1 (synaptogyrin 1)
- Adamts10 (ADAM metallopeptidase with thrombospondin type 1 motif 10)
- Twist2 (twist basic helix-loop-helix transcription factor 2)
- Stim1 (stromal interaction molecule 1)
- Dysf (dysferlin)
- Slc18a3 (solute carrier family 18 (vesicular monoamine), member 3)
- Selenon (selenoprotein N)
- Serp1 (stress-associated endoplasmic reticulum protein 1)

Gene list: Abnormal Skeletal Muscle Morphology MP:0000759
